# tumor necrosis factor-mediated signaling pathway

Organism: Drosophila melanogaster
Source: Gene Ontology annotations
Aspect: biological process
Evidence codes: IBA biological aspect of ancestor; IDA direct assay; IGI genetic interaction; IMP mutant phenotype

The series of molecular signals initiated by tumor necrosis factor binding to its receptor on the surface of a cell, and ending with the regulation of a downstream cellular process, e.g. transcription.

Genes annotated directly (14):
- bsk (basket): involved in, IGI with egr PMID:12065414; IGI with egr PMID:12176339; IGI with egr PMID:16079232; IGI with Tak1 PMID:17765686; 6 more
- egr (eiger): involved in, IMP PMID:12065414; IMP PMID:12084706; IMP PMID:12176339; IMP PMID:12894227; 17 more
- grnd (grindelwald): involved in, IGI with egr PMID:25874673; IMP PMID:27076079; IMP PMID:29870719; IMP PMID:33824334; 1 more
- hep (hemipterous): involved in, IGI with egr PMID:12065414; IMP PMID:16079232; IGI with Tak1 PMID:17765686; IGI with egr PMID:19888449; 8 more
- IKKbeta (I-kappaB kinase beta): involved in, IBA
- lic (licorne): involved in, IGI with hep PMID:30770795; IGI with egr PMID:30847993
- Mkk4 (MAP kinase kinase 4): involved in, IGI with egr PMID:19888449
- msn (misshapen): involved in, IGI with egr PMID:12065414; IGI with egr PMID:12176339
- Tab2 (TAK1-associated binding protein 2): involved in, IGI with egr PMID:16079232; IMP PMID:20933214
- Tace (tace): involved in, IGI with egr PMID:25411211; IMP PMID:27076079; IDA PMID:32715522
- Tak1 (TGF-beta activated kinase 1): involved in, IGI with egr PMID:12065414; IGI with egr PMID:16079232; IMP PMID:17765686; IGI with egr PMID:19223855; 8 more
- Traf-like (TNF-receptor-associated factor-like): involved in, IBA
- Traf6 (TNF-receptor-associated factor 6): involved in, IGI with egr PMID:12176339; IGI with egr PMID:17765686; IMP PMID:24162658; IGI with egr PMID:25874673
- wgn (wengen): involved in, IGI with egr PMID:12084706; IGI with egr PMID:12894227; IGI with bsk PMID:39833565

Identifier: GO:0033209
Synonyms: tumor necrosis factor-mediated signalling pathway
Parent terms: is a cytokine-mediated signaling pathway; part of cellular response to tumor necrosis factor
